Organism: Mus musculus (genes given as human orthologs)
Source: Harmonizome dataset MPO Gene-Phenotype Associations
Set type: phenotype
Association: gene-phenotype associations from phenotyping studies of knockout mice
Measurement: association by various assays depending on phenotype

Genes (20):
- CLCN5 (Cl-/H+ antiporter 5)
- GDF15 (growth differentiation factor 15)
- SLC5A1 (solute carrier family 5 member 1)
- AQP7 (aquaporin 7)
- ASIP (agouti signaling protein)
- GCK (glucokinase)
- CDK4 (cyclin dependent kinase 4)
- DNAJC3 (DnaJ heat shock protein family (Hsp40) member C3)
- MAF (MAF bZIP transcription factor)
- CRH (corticotropin releasing hormone)
- HNF1A (HNF1 homeobox A)
- INS (insulin)
- SCARB2 (scavenger receptor class B member 2)
- LEP (leptin)
- SLC5A2 (solute carrier family 5 member 2)
- LEPR (leptin receptor)
- SIM1 (SIM bHLH transcription factor 1)
- MAFA (MAF bZIP transcription factor A)
- INSR (insulin receptor)
- NEUROG3 (neurogenin 3)

Set: abnormal urine glucose level
any change in the amount of glucose in the urine (Mammalian Phenotype Ontology, MP_0001758)
Link: http://www.informatics.jax.org/searches/Phat.cgi?id=MP:0001758
